mesocarp
Homo sapiens, Harmonizome dataset TISSUES Text-mining Tissue Protein Expression Evidence Scores

The middle layer of a pericarp. (BRENDA Tissue and Enzyme Source Ontology, BTO_0000856)

Set type: tissue
Association: protein-tissue associations from automated text-mining of biomedical literature
Measurement: association by text-mining

Genes (103):
NDUFAB1, FANCD2, SRM, RPL18, ACSL1, PAICS, ACO1, LOX, ADH6, DGAT1, ACAA2, PATE1, CYP2B6, FA2H, SCD, EPGN, PPP1R17, ADH7, HADHB, VEZF1, TRPM5, ACACB, CHIA, DGAT2, GIPC1,
ACAA1, FLAD1, KLK15, MCAT, USP9X, MAT2A, OLR1, ME2, ADH4, ME1, MYB, MAT1A, SRCIN1, ODC1, H2AC7, H2AC14, H2AC12, H2AJ, MACROH2A2, H2AC17, H2AB1, H2AB2, H2AZ2, H2AC11, H2AC8,
H2AC4, PPP6C, UGP2, ACACA, PPP5C, PPP3CC, ADH1B, PPP2CB, ME3, MACROH2A1, PPEF1, PPP1CB, DECR1, PCSK7, PPP3CB, SKAP2, PPP1CC, DEFB1, PPP3CA, PTBP1, CILK1, PTMS, PPP4C, PPP1CA, FDPS,
AOX1, PPP2CA, EEF1A1P6, PCK2, HNRNPDL, FASN, NRTN, PCK1, CDIPT, HNRNPC, XDH, TCHH, RPIA, HLA-DMA, EEF1A1, ATP12A, ATP4A, MTR, SORD, IDH2, GNAS, SERPINA4, IDH1, BCS1L, LRP5,
CYB5A, PRRC2A, CAT
